# MYCL (MYCL proto-oncogene, bHLH transcription factor)

Organism: Homo sapiens
Source: ChEA3 tissue library, adipose
Content: genes co-expressed with the factor in samples of this tissue

Co-expressed genes (300):
VWA5B2, MAFA, RP11-480I12.9, ZNF80, CTD-3105H18.18, ACTBP8, IFITM5, RP11-20I23.1, MYO3A, EIF1P3, OR4K8P, PRPF38AP2, RP11-420K14.9, HNRNPA1P4, OR5BK1P, PIGFP2, RP11-87C12.2, ANXA2P2, SNORC, PLPPR3, FRG1EP, TEKT3, XXBAC-B562F10.11, AHSP, CH17-184J24.1,
EPHA10, CTD-3006G17.2, RP4-791C19.1, ANKUB1, ZNF257, PCDHB5, FTH1P10, LILRA5, KRT8P12, ASPHD2, SAMD5, RP11-603J24.9, TAF5, LRRTM2, BRD7P2, OLR1, LBX2, PON3, TOR1B, ZNF99, RCOR2, H4C9, RP11-561B11.2, KCNMB3, UBE2Q2P2,
ESCO1, SCNN1A, TPRXL, RBM14-RBM4, POC5, OSBPL7, MXD3, DTYMK, CYB5R2, SLC18A2, RHEX, DNAJC2, MMAA, PEX39, BLOC1S3, STAP2, SEPTIN1, HRNR, TRPV3, FLT3LG, SPTBN4, MAP3K12, TMCC2, RNF121, ZBTB48,
SBK1, VPS26C, ZSWIM9, STIL, RP11-47I22.4, BCLAF3, EIF3FP3, CDC42P6, CDH12, PYCARD, RUBCNL, AMT, PHACTR1, TTC21A, ZNF329, WDR89, TPD52, TICAM2, RITA1, ZFP62, PTRH2, SLC10A5, PSMD9, PITX2, ZNF687,
ARMH3, H2BC9, PDXP, COL4A6, BSDC1, FPR2, SLC16A10, ERI2, STON2, KIAA1614, IL17RA, QSOX2, RNF25, ETNK2, KLHL2, SUFU, DNAJC9, ZNF101, ATG12, DISP2, PKD1L1, SIRAL1, BBS9, ACBD6, ORMDL2,
CPQ, ZNF559, AC004386.4, ZNF248, MOSPD1, ABCC10, CCP110, RIOK2, SOX6, KRI1, SPPL2B, RSAD1, RSBN1L, PGS1, TMEM209, RFFL, PLAA, SLC18B1, SLC37A3, POPDC1, PHF8, GMCL1, CDYL, NEK8, CYTH2,
RPP14, UBE2O, NAIP, H4C16, IFT172, ST8SIA1, AOC4P, ZNF335, RP11-307A17.2, ZNF430, TYW3, THTPA, BRD9, TMC5, GYG1, RBM27, OGFOD3, PTH1R, MARK2, FTH1P5, PCIF1, BTBD19, REC8, MAST3, GNPDA2,
DNAJC4, CPEB2, ARIH2, ZDHHC16, TTPAL, NRGN, ZNF580, EIF1B, NCAPG2, DBP, FCMR, RCCD1, GTF2E2, DNAJC19, MORC2, TANGO2, MRPL55, SMIM15, CLASRP, PDZRN3, NOVA2, FGD6, RGMA, NBPF26, IHO1,
NRBF2, C12orf57, CADM1, CASP3, DYRK2, PDE3A, FHIP1B, DPM1, GOT1, CNIH4, RGS12, AGGF1, CDC5L, CNST, ATXN7L3, UHRF1, BBS2, RP11-154D6.2, FAM120C, RGS16, MYO10, BLOC1S2, FXR1, RPS6KA3, C3AR1,
LEPROTL1, GSTM4, WDR13, PHB2, HEXD, WWP2, H2BC8, PCDHA4, ANKZF1, UFD1, AFF2, ARHGAP25, SNRPG, GGA1, GTPBP1, DCUN1D1, PHF14, MBNL3, H4C14, NBPF11, TLK2, CEP250, GTF2IP20, SMC6, NADK2,
SCD5, ZCCHC2, JADE2, NCK1, ITPRID2, RPS6KA4, VAC14, RGP1, H3C15, H3C14, PITHD1, CNPY2, MTX3, NOX4, PRAG1, SLC52A2, KDM6A, VPS8, GPN1, TMEM87B, PLAG1, FAF1, CRKL, RPTOR, MARCHF8,
IL23A, MAU2, BIVM-ERCC5, RNASET2, RXRB, NUP58, GTF3C3, PGPEP1, TAOK3, ZMYM2, H2BC18, TRAF3IP3, MS4A6A, NFATC2IP, PLD1, CENPC, AKAP8L, RPS23P8, SIRT1, SLC25A37, ANKRD36C, NSUN2, RP11-343C2.11, COG8, TRMT44
